# monoatomic ion homeostasis

Organism: Danio rerio
Source: Gene Ontology annotations
Aspect: biological process
Evidence codes: IBA biological aspect of ancestor; IMP mutant phenotype; ISS sequence or structural similarity

Any process involved in the maintenance of an internal steady state of monoatomic ions within an organism or cell. Monatomic ions (also called simple ions) are ions consisting of exactly one atom.

Genes annotated directly (4):
- klhl3 (kelch like family member 3): involved in, ISS
- oxt (oxytocin): acts upstream of or within, IMP PMID:21104292
- wnk3 (WNK lysine deficient protein kinase 3): involved in, IBA
- wnk4a (WNK lysine deficient protein kinase 4a): involved in, IBA

Further genes annotated to more specific terms (133):
calca selenok slc30a7 ca15b sv2bb psen2 kcnh1b slc39a10 dhrs7cb mcur1 trpc4b pdzd8 mcu slc30a1a atp2b3a asph wfs1a si:ch73-173p19.2 slc4a2a micu1 cnnm1 atp2a3 slc39a7 wfs1b arl15b
stc2b atp2c1 ryr2b trpc6b abcb7 cnnm4b slc9a2 fxn atp6v1h edn2 slc4a7 si:dkey-28b4.8 atp6ap1a ryr1b slc39a9 ryr3 tmem178a cln6a ccdc47 atp6v0a1a tmem175 htt vma22 psen1 rgn
trpc5a slc39a5 tcirg1a slc30a1b cyb561 trpc2a atp1b2a slc39a6 atp6v0a2a slc4a4b slc30a10 slc24a3 metap1 cyb561a3a slc9a1a slc30a9 smdt1b selenon clcc1 slc26a6.1 slc4a3 slc39a8 vdra slc39a11 slc8a3
atp6v0d1 glrx3 atp2a1l atp1a3a cnnm4a slc24a4a herpud1 tmco1 fyna calhm5.1 stim1a atp6ap1lb slc26a4 slc39a13 slc30a5 slc40a1 hpxa atp13a1 slc9a6a ncoa4 atp7b slc24a4b slc24a2b atp6v0a1b slc41a1
cav1 micu2 zng1a atp6ap1b slc12a10.2 slc8a2b trpc3 si:ch211-202p1.5 wwox cib2 gphra homer1b letm1 trpv6 tmem64 slc24a1 cnnm2b fthl30 iscub ca2 hamp cybrd1 sco2 gprc6a slc7a11
slc9a7 smdt1a ryr2a slc39a14 ryr1a casr fbxl5 snapin

Identifier: GO:0050801
Parent terms: is a chemical homeostasis
Child terms with annotated genes: intracellular monoatomic ion homeostasis (108); monoatomic cation homeostasis (131); monoatomic anion homeostasis (4)
